GO term: long-chain fatty acid import into peroxisome
Species: Dictyostelium discoideum
Database: Gene Ontology annotations
Description: The directed movement of a long-chain fatty acid into a peroxisome. A long-chain fatty acid has an aliphatic tail containing 13 to 22 carbons.
Identifier: GO:0015910
Synonyms: peroxisomal long-chain fatty acid import; peroxisomal long-chain fatty acid uptake
Parent terms: is a long-chain fatty acid transport; is a peroxisomal membrane transport; is a intracellular lipid transport; is a fatty acid transmembrane transport
Aspect: biological process
Evidence codes: IBA biological aspect of ancestor; IGC genomic context; ISS sequence or structural similarity

Genes annotated directly (3):
- abcD3 (ABC transporter D family protein): acts upstream of or within, IGC PMID:12456012 | involved in, IBA
- abcD2 (ABC transporter D family protein): acts upstream of or within, IGC PMID:12456012 | involved in, IBA
- abcD1 (ABC transporter D family protein): acts upstream of or within, IGC PMID:12456012 | involved in, ISS; IBA
